regulation of granulocyte chemotaxis
Homo sapiens, Harmonizome dataset GO Biological Process Annotations 2025

Any process that modulates the rate, frequency or extent of granulocyte chemotaxis. Granulocyte chemotaxis is the movement of a granulocyte in response to an external stimulus. (Gene Ontology, GO_0071622)

Link: http://amigo.geneontology.org/amigo/term/GO:0071622
Set type: biological process
Association: gene-biological process associations from curated gene annotations
Measurement: association by literature curation

Genes (21):
AKIRIN1, CAMK1D, CCL2, CCL5, CMKLR1, CSF1, CSF1R, CXCL17, IL34, JAM3, KIF20B, MAPK1, MAPK3, MDK, MSTN, PGAP1, PTK2, RARRES2, S100A14, S100A7, THBS1
